# Autistic behavior

Organism: Homo sapiens
Source: DisGeNET, curated associations
Class: Mental or Behavioral Dysfunction

Associated genes (8):
- CUX2 (cut like homeobox 2): score 0.40; GENOMICS_ENGLAND; 1 papers
- AP2M1 (adaptor related protein complex 2 subunit mu 1): score 0.30; GENOMICS_ENGLAND; 1 papers
- POU3F3 (POU class 3 homeobox 3): score 0.30; GENOMICS_ENGLAND; 1 papers
- VAMP2 (vesicle associated membrane protein 2): score 0.30; GENOMICS_ENGLAND; 1 papers
- MED13 (mediator complex subunit 13): score 0.30; GENOMICS_ENGLAND; 1 papers
- ZNF462 (zinc finger protein 462): score 0.30; GENOMICS_ENGLAND; 1 papers
- TRPM3 (transient receptor potential cation channel subfamily M member 3): score 0.30; GENOMICS_ENGLAND; 2 papers
- TET3 (tet methylcytosine dioxygenase 3): score 0.30; GENOMICS_ENGLAND; 0 papers

UMLS: C0856975
